Increased Body Size MP:0001264
Mus musculus, Enrichr library MGI Mammalian Phenotype Level 4 2024

Set type: genes associated with a phenotype
Resource: http://www.informatics.jax.org/

Genes (23):
Col1a1 Cdkn1b Gpc3 Alms1 Dmd Dnm1l Rras2 Fcrl2 Cdkn2c Igf2r Arnt2 Trpc1 Mstn Sgcb Mc4r Lepr Txndc2 Snrpn Sptbn1 Ptch1 Ptpn3 Esr1 Smg1
